# decreased small intestinal villus size

Organism: Mus musculus (genes given as human orthologs)
Source: Harmonizome dataset MPO Gene-Phenotype Associations
Set type: phenotype
Association: gene-phenotype associations from phenotyping studies of knockout mice
Measurement: association by various assays depending on phenotype

reduced size of the tiny hair-like projections that protrude from the inside of the small intestine that contain blood vessels that capture digested nutrients that are absorbed through the intestinal wall; the villi increase the absorptive surface area of the small intestine by approximately 30-fold (Mammalian Phenotype Ontology, MP_0008142)

Genes (9):
BRCA1, E2F4, ENPP7, EPCAM, FOXL1, IGF2BP1, MYC, MYO1A, PPARGC1A

Link: http://www.informatics.jax.org/searches/Phat.cgi?id=MP:0008142
